Factor: EGR2 (early growth response 2)
Organism: Homo sapiens
Source: GTRD 20.06 (part 2 of 6)
Method: at least one ChIP-seq meta-cluster of the factor in the promoter, -1000 to +100 bp from the transcription start site

Bound genes, continued:
CCPG1, CCR1, CCR10, CCRL2, CCSAP, CCSER1, CCSER2, CCT3, CCT4, CCT5, CCT6A, CCT6B, CCT6P3, CCT7, CCT8, CCZ1, CCZ1B, CCZ1P1, CD101, CD101-AS1, CD109, CD109-AS1, CD151, CD160, CD164,
CD177, CD200, CD22, CD24, CD247, CD27-AS1, CD274, CD276, CD2AP, CD2BP2, CD300A, CD300LG, CD302, CD34, CD37, CD4, CD44, CD44-DT, CD46P1, CD47, CD52, CD53, CD55, CD58, CD59,
CD6, CD63, CD63-AS1, CD68, CD69, CD70, CD72, CD79B, CD81, CD81-AS1, CD82, CD83, CD8A, CD9, CD99, CD99L2, CD99P1, CDADC1, CDAN1, CDC123, CDC14A, CDC14B, CDC16, CDC20, CDC20-DT,
CDC20B, CDC23, CDC25B, CDC25C, CDC26, CDC27, CDC34, CDC37, CDC37L1, CDC37L1-DT, CDC40, CDC42, CDC42BPA, CDC42BPB, CDC42BPG, CDC42EP1, CDC42EP2, CDC42EP3, CDC42EP4, CDC42EP5, CDC42SE1, CDC42SE2, CDC45, CDC50A, CDC6,
CDC73, CDCA2, CDCA3, CDCA5, CDCA7L, CDCA8, CDH1, CDH11, CDH13-AS2, CDH15, CDH2, CDH2-AS1, CDH20, CDH22, CDH23, CDH24, CDH3, CDH4, CDH4-AS1, CDH4-AS2, CDH6, CDH7, CDHR1, CDHR2, CDHR3,
CDHR5, CDIN1, CDIP1, CDIPT, CDIPTOSP, CDK10, CDK11B, CDK12, CDK13, CDK14, CDK16, CDK17, CDK18, CDK19, CDK2, CDK20, CDK2AP1, CDK2AP2, CDK4, CDK5R1, CDK5R2, CDK5RAP1, CDK5RAP2, CDK5RAP3, CDK6,
CDK6-AS1, CDK7, CDK9, CDKL1, CDKL2, CDKL3, CDKL4, CDKL5, CDKN1A, CDKN1B, CDKN1C, CDKN2A, CDKN2AIP, CDKN2B, CDKN2B-AS1, CDKN2C, CDKN2D, CDKN3, CDNF, CDO1, CDPF1, CDR2, CDR2-DT, CDRT8, CDS1,
CDS2, CDSN, CDT1, CDV3, CDYL, CDYL-AS1, CDYL2, CEACAM1, CEACAM16-AS1, CEACAM19, CEACAM6, CEACAM7, CEBPA, CEBPA-DT, CEBPB, CEBPB-AS1, CEBPG, CEBPZ, CECR2, CECR3, CEL, CELF1, CELF2, CELF3, CELF4,
CELF5, CELF6, CELSR1, CELSR2, CELSR3, CEMIP, CEMIP2, CEMP1, CENATAC, CEND1, CENPA, CENPB, CENPBD1P, CENPC, CENPE, CENPF, CENPH, CENPI, CENPK, CENPL, CENPM, CENPN, CENPO, CENPP, CENPQ,
CENPS, CENPS-CORT, CENPT, CENPU, CENPV, CENPW, CENPX, CEP112, CEP120, CEP131, CEP15, CEP152, CEP162, CEP164, CEP164P1, CEP170, CEP19, CEP192, CEP20, CEP250, CEP290, CEP295NL, CEP350, CEP41, CEP43,
CEP55, CEP57, CEP57L1, CEP63, CEP68, CEP70, CEP72, CEP76, CEP78, CEP83, CEP83-DT, CEP85, CEP85L, CEP89, CEP95, CEP97, CEPT1, CERCAM, CERK, CERKL, CEROX1, CERS1, CERS3, CERS4, CERS5,
CERS6, CES2, CES4A, CES5A, CETN2, CETN3, CETN3-AS1, CFAP119, CFAP141, CFAP161, CFAP184, CFAP20, CFAP206, CFAP20DC, CFAP210, CFAP221, CFAP263, CFAP276, CFAP298, CFAP298-TCP10L, CFAP300, CFAP36, CFAP410, CFAP418, CFAP418-AS1,
CFAP46, CFAP52, CFAP53, CFAP54, CFAP57, CFAP58, CFAP58-DT, CFAP61, CFAP65, CFAP65-AS1, CFAP68, CFAP69, CFAP73, CFAP74, CFAP77, CFAP92, CFAP96, CFAP97, CFAP99, CFL1, CFL1P1, CFL2, CFLAR, CGB7, CGGBP1,
CGN, CGNL1, CGREF1, CGRRF1, CHAC1, CHAC2, CHAF1A, CHAF1B, CHAMP1, CHAT, CHCHD1, CHCHD10, CHCHD2P1, CHCHD3, CHCHD4, CHCHD6, CHCHD7, CHCT1, CHD1, CHD1L, CHD2, CHD3, CHD4, CHD5, CHD7,
CHD8, CHD9, CHD9NB, CHDH, CHEK1, CHEK2, CHERP, CHFR, CHGA, CHGB, CHI3L1, CHIC1, CHIC2, CHID1, CHILL1, CHIT1, CHKA, CHKB, CHKB-CPT1B, CHKB-DT, CHL1, CHLSN, CHM, CHML, CHMP1A,
CHMP1B, CHMP2A, CHMP2B, CHMP3, CHMP4A, CHMP4B, CHMP4C, CHMP5, CHMP6, CHMP7, CHN1, CHN2, CHP1, CHPF, CHPF2, CHPT1, CHRAC1, CHRD, CHRDL1, CHRDL2, CHRM1, CHRM1-AS1, CHRM3, CHRNA1, CHRNA3,
CHRNA4, CHRNA5, CHRNA7, CHRNA9, CHRNB1, CHRNB2, CHRNB4, CHRNE, CHRNG, CHST1, CHST10, CHST11, CHST12, CHST13, CHST14, CHST15, CHST3, CHST7, CHST8, CHST9, CHSY1, CHSY3, CHTF18, CHTF8, CHTOP,
CHUK, CHURC1, CHURC1-FNTB, CIAO1, CIAO2B, CIAO3, CIAPIN1, CIART, CIB1, CIB2, CIBAR1, CIBAR1-DT, CIBAR2, CIC, CIDEC, CIITA, CILK1, CILP, CILP2, CIMAP1C, CIMIP2B, CIMIP2C, CIMIP4, CIMIP5, CIMIP6,
CINP, CIP2A, CIPC, CIRBP, CIROZ, CISD1, CISD2, CISD3, CISH, CIT, CITED1, CITED2, CIZ1, CKAP2, CKAP2L, CKAP4, CKAP5, CKB, CKLF, CKLF-CMTM1, CKMT2, CKMT2-AS1, CKS1B, CKS2, CLASP1,
CLASP2, CLASRP, CLBA1, CLCC1, CLCF1, CLCN2, CLCN3, CLCN6, CLCN7, CLCNKA, CLDN1, CLDN12, CLDN14-AS1, CLDN15, CLDN16, CLDN19, CLDN23, CLDN3, CLDN4, CLDN6, CLDN7, CLDN9, CLDND1, CLDND2, CLEC10A,
CLEC11A, CLEC16A, CLEC18B, CLEC2B, CLEC2L, CLEC3B, CLEC4OP, CLGN, CLIC1, CLIC3, CLIC4, CLIC5, CLIP1, CLIP2, CLIP3, CLIP4, CLK1, CLK2, CLK3, CLK4, CLMN, CLN3, CLN5, CLN6, CLN8,
CLN8-AS1, CLNS1A, CLOCK, CLP1, CLPB, CLPP, CLPS, CLPSL1, CLPSL2, CLPTM1, CLPTM1L, CLPX, CLSPN, CLSTN1, CLSTN3, CLTA, CLTB, CLTC, CLTCL1, CLU, CLUH, CMAS, CMBL, CMC1, CMC2,
CMC4, CMIP, CMKLR1, CMPK2, CMTM3, CMTM4, CMTM7, CMTM8, CMTR1, CMTR2, CNBP, CNDP2, CNEP1R1, CNGA1, CNGA4, CNGB1, CNIH1, CNIH2, CNIH3, CNIH3-AS2, CNIH4, CNKSR2, CNKSR3, CNN1, CNN2,
CNN3, CNNM2, CNNM3, CNNM4, CNOT10, CNOT11, CNOT12, CNOT2, CNOT3, CNOT4, CNOT6, CNOT6L, CNOT7, CNOT8, CNOT9, CNP, CNPPD1, CNPY2, CNPY4, CNR1, CNR2, CNRIP1, CNTD1, CNTFR, CNTN1,
CNTN2, CNTN4, CNTNAP1, CNTNAP2, CNTRL, CNTROB, COA3, COA4, COA5, COA6, COA6-AS1, COA7, COA8, COASY, COBL, COBLL1, COCH, COG1, COG2, COG3, COG4, COG5, COG6, COG7, COG8,
COIL, COL11A1, COL11A2, COL12A1, COL13A1, COL14A1, COL15A1, COL16A1, COL18A1, COL18A1-AS1, COL19A1, COL1A1, COL20A1, COL21A1, COL23A1, COL24A1, COL25A1, COL26A1, COL27A1, COL2A1, COL4A1, COL4A2, COL4A3, COL4A4, COL4A5,
COL4A6, COL5A1, COL6A1, COL6A2, COL6A3, COL6A4P1, COL7A1, COL8A1, COL8A2, COL9A2, COL9A3, COLCA1, COLEC11, COLEC12, COLGALT1, COMMD1, COMMD10, COMMD2, COMMD3, COMMD3-BMI1, COMMD4, COMMD5, COMMD6, COMMD7, COMMD8,
COMMD9, COMT, COMTD1, COP1, COPA, COPB2, COPB2-DT, COPE, COPG1, COPG2, COPRS, COPS2, COPS3, COPS4, COPS5, COPS6, COPS7A, COPS7B, COPS8-DT, COPS9, COPZ1, COQ10A, COQ2, COQ3, COQ4,
COQ5, COQ6, COQ7, COQ7-DT, COQ8A, COQ8B, COQ9, CORIN, CORO1A, CORO1B, CORO1C, CORO2A, CORO2B, CORO6, CORO7, CORO7-PAM16, COSMOC, COTL1, COX10, COX10-DT, COX11, COX14, COX15, COX16, COX18,
COX20, COX4I1, COX5A, COX5B, COX6A1, COX6B1, COX6B2, COX7A2, COX7A2L, COX7C, COX8A, COX8CP1, COXFA4, COXFA4L2, CP, CPAMD8, CPAP, CPB2-AS1, CPD, CPE, CPEB1, CPEB1-AS1, CPEB2, CPEB2-DT, CPEB3,
CPEB4, CPLANE1, CPLANE2, CPLX2, CPLX3, CPM, CPN2, CPNE1, CPNE2, CPNE3, CPNE4, CPNE5, CPNE6, CPNE8, CPOX, CPPED1, CPQ, CPS1, CPSF1, CPSF3, CPSF4, CPSF4L, CPSF6, CPSF7, CPT1B,
CPT1C, CPT2, CPTP, CPVL, CPVL-AS2, CPZ, CR1, CR1L, CR2, CR559946.1, CRABP1, CRABP2, CRACD, CRACDL, CRACR2A, CRADD, CRADD-AS1, CRAMP1, CRAT, CRB2, CRBN, CRCT1, CREB1, CREB3, CREB3L1,
CREB3L2, CREB3L4, CREB5, CREBBP, CREBL2, CREBRF, CREBZF, CREG2, CRELD1, CRELD2, CREM, CRHR1, CRHR2, CRIM1, CRIM1-DT, CRIP1, CRIP2, CRIP3, CRIPT, CRIPTO, CRISPLD1, CRISPLD2, CRK, CRKL, CRLF1,
CRLS1, CRMP1, CRNKL1, CROCC, CROCCP2, CROCCP3, CROT, CRPPA, CRTAC1, CRTAM, CRTAP, CRTC1, CRTC2, CRTC3, CRY1, CRY2, CRYBB2P1, CRYBG1, CRYBG2, CRYGN, CRYL1, CRYM, CRYZ, CRYZL1, CS,
CSAD, CSDC2, CSDE1, CSF1, CSF1R, CSF2RB, CSF2RBP1, CSF3R, CSGALNACT1, CSGALNACT2, CSGALNACT2-DT, CSGALNACT2P1, CSH2, CSHL1, CSK, CSKMT, CSMD2, CSNK1A1, CSNK1D, CSNK1E, CSNK1G1, CSNK1G2, CSNK1G2-AS1, CSNK1G3, CSNK2A1,
CSNK2A2, CSNK2B, CSPG4, CSPG4P13, CSPG5, CSPP1, CSRNP1, CSRNP2, CSRNP3, CSRP1, CSRP2, CST3, CST5, CST9, CSTB, CSTF1, CSTF3, CSTF3-DT, CSTPP1, CT62, CT66, CT75, CTBP1, CTBP1-AS, CTBP1-DT,
CTBP2, CTBS, CTC1, CTCF, CTDNEP1, CTDP1, CTDSP1, CTDSP2, CTDSPL, CTDSPL2, CTHRC1, CTNNA1, CTNNA1-AS1, CTNNAL1, CTNNB1, CTNNBIP1, CTNNBL1, CTNND1, CTNND2, CTNS, CTPS1, CTPS2, CTRB2, CTRC, CTSA,
CTSB, CTSC, CTSD, CTSH, CTSL, CTSV, CTTN, CTTNBP2, CTTNBP2NL, CTU1, CTU2, CTXN1, CTXND1, CTXND2, CUEDC1, CUEDC2, CUL1, CUL2, CUL3, CUL4A, CUL4B, CUL5, CUL7, CUL9, CUTA,
CUTC, CUX1, CUX2, CWC15, CWC22, CWC25, CWC27, CX3CL1, CXADR, CXCL1, CXCL12, CXCL16, CXCL3, CXCR4, CXCR6, CXorf58, CXXC1, CXXC1P1, CXXC4, CXXC4-AS1, CXXC5, CXXC5-AS1, CYB561, CYB561A3, CYB561D1,
CYB561D2, CYB5A, CYB5B, CYB5D1, CYB5D2, CYB5R1, CYB5R2, CYB5R3, CYB5R4, CYB5R5, CYBA, CYBC1, CYBRD1, CYC1, CYFIP1, CYFIP2, CYGB, CYLD, CYLD-AS1, CYP17A1, CYP1A1, CYP1B1, CYP20A1, CYP21A2, CYP24A1,
CYP26A1, CYP26B1, CYP27B1, CYP2E1, CYP2F1, CYP2J2, CYP2R1, CYP2T1P, CYP2U1, CYP39A1, CYP3A5, CYP46A1, CYP4A11, CYP4B1, CYP4F22, CYP4F3, CYP4V2, CYP4X1, CYP51A1, CYP51A1-AS1, CYP7B1, CYREN, CYRIB, CYS1, CYSRT1,
CYSTM1, CYTH1, CYTH2, CYTH3, CYTIP, CZIB, CZIB-DT, D2HGDH, DAAM2, DAB1, DAB2, DAB2IP, DACH1, DACT1, DACT3, DACT3-AS1, DAD1, DAG1, DAGLA, DAGLB, DALRD3, DANCR, DAND5, DANT2, DAP,
DAP3, DAPK1, DAPK2, DAPK3, DARS1, DARS1-AS1, DARS2, DAXX, DAZAP1, DAZAP2, DBF4, DBF4B, DBI, DBIL5P, DBN1, DBNDD1, DBNDD2, DBP, DBT, DBX2, DCAF1, DCAF11, DCAF13, DCAF15, DCAF16,
DCAF17, DCAF4, DCAF5, DCAF6, DCAF7, DCAF8, DCAF8-DT, DCAKD, DCBLD1, DCBLD2, DCC, DCDC1, DCHS1, DCHS2, DCK, DCLK1, DCLK2, DCLK3, DCLRE1B, DCLRE1C, DCP1A, DCP1B, DCP2, DCPH1, DCPS,
DCSTAMP, DCT, DCTD, DCTN1, DCTN4, DCTN5, DCTN6, DCTN6-DT, DCTPP1, DCUN1D1, DCUN1D2, DCUN1D3, DCUN1D4, DCXR, DCXR-DT, DDA1, DDAH1, DDAH2, DDB1, DDB2, DDC, DDHD1, DDHD1-DT, DDHD2, DDI2,
DDIAS, DDIT3, DDIT4, DDIT4-AS1, DDN, DDOST, DDR1, DDRGK1, DDX1, DDX10, DDX11, DDX11-AS1, DDX17, DDX18P2, DDX20, DDX23, DDX24, DDX28, DDX31, DDX39A, DDX39B, DDX3X, DDX41, DDX42, DDX43,
DDX46, DDX47, DDX49, DDX5, DDX50, DDX51, DDX52, DDX54, DDX55, DDX56, DDX59, DDX59-AS1, DDX6, DDX60L, DEAF1, DECR2, DEDD, DEDD2, DEF8, DEFB124, DEFB128, DEFB135, DEGS1, DEGS2, DELE1,
DENND11, DENND1A, DENND1B, DENND2A, DENND2B, DENND2C, DENND2D, DENND3, DENND3-AS1, DENND4A, DENND4B, DENND4C, DENND5A, DENND5B, DENND5B-AS1, DENND6A, DENND6A-DT, DENR, DEPDC1, DEPDC1-AS1, DEPDC1B, DEPDC4, DEPDC5, DEPDC7, DEPP1,
DERA, DERL2, DERL3, DES, DESI1, DESI2, DET1, DEXI, DFFA, DGAT1, DGAT2, DGAT2-DT, DGCR2, DGCR5-1, DGCR6L, DGCR8, DGKA, DGKB, DGKD, DGKE, DGKG, DGKH, DGKI, DGKK, DGKQ,
DGKZ, DGLUCY, DGUOK, DGUOK-AS1, DHCR24, DHCR7, DHCR7-DT, DHDDS, DHDH, DHFR, DHFR2, DHH-AS1, DHODH, DHPS, DHRS1, DHRS11, DHRS12, DHRS13, DHRS3, DHRS4, DHRS4-AS1, DHRS4L1, DHRS7B, DHTKD1, DHX15,
DHX29, DHX30, DHX32, DHX33, DHX34, DHX35, DHX36, DHX37, DHX38, DHX40, DHX58, DHX8, DHX9, DIAPH1, DIAPH3, DICER1, DICER1-AS1, DIDO1, DIMT1, DIO3, DIO3OS, DIP2A, DIP2B, DIP2C, DIPK1A,
DIPK1B, DIPK1C, DIPK2A, DIRAS1, DIRAS2, DIRC3, DIS3, DIS3L, DIS3L-AS1, DIS3L2, DISC1, DISP2, DISP3, DIXDC1, DKC1, DKFZP434A062, DKK1, DKK2, DKK3, DKKL1, DLAT, DLC1, DLD, DLEU2, DLG1,
DLG1-AS1, DLG2, DLG3, DLG4, DLG5, DLGAP1, DLGAP1-AS6, DLGAP3, DLGAP4, DLGAP4-AS1, DLGAP5, DLK2, DLL1, DLL3, DLL4, DLST, DLX1, DLX2-DT, DLX3, DLX4, DLX5, DLX6, DMAC2, DMAP1, DMBX1,
DMC1, DMD, DMGDH, DMKN, DMPK, DMRT3, DMRTA1, DMRTA2, DMTF1-AS1, DMTN, DMWD, DMXL1, DMXL2, DNA2, DNAAF1, DNAAF19, DNAAF3, DNAAF5, DNAAF6, DNAAF8, DNAAF9, DNAH10, DNAH11, DNAH14, DNAH17,
DNAH2, DNAH5-AS1, DNAH6, DNAH7, DNAI1, DNAI3, DNAI4, DNAI7, DNAJA1, DNAJA1P4, DNAJA2, DNAJA2-DT, DNAJB1, DNAJB11, DNAJB12, DNAJB14, DNAJB2, DNAJB4, DNAJB5, DNAJB5-DT, DNAJB6, DNAJB8, DNAJB8-AS1, DNAJB9, DNAJC1,
DNAJC10, DNAJC11, DNAJC13, DNAJC14, DNAJC16, DNAJC17, DNAJC18, DNAJC19, DNAJC2, DNAJC21, DNAJC22, DNAJC24, DNAJC25, DNAJC25-GNG10, DNAJC27, DNAJC27-AS1, DNAJC28, DNAJC3, DNAJC3-DT, DNAJC30, DNAJC4, DNAJC5, DNAJC6, DNAJC7, DNAJC8,
DNAJC9, DNAJC9-AS1, DNAL1, DNAL4, DNALI1, DNASE1, DNASE1L1, DNASE1L2, DNASE1L3, DNASE2, DNHD1, DNLZ, DNM1, DNM1L, DNM1P47, DNM2, DNMBP, DNMT1, DNMT3B, DNPEP, DNPEP-AS1, DNPH1, DNTTIP1, DNTTIP2, DOC2A,
DOC2B, DOCK1, DOCK10, DOCK11, DOCK2, DOCK3, DOCK4, DOCK5, DOCK6, DOCK7-DT, DOCK8, DOCK9, DOHH, DOK1, DOK2, DOK3, DOK4, DOK5, DOK7, DOLK, DOLPP1, DONSON, DOP1A, DOP1B, DORIP1,
DOT1L, DOT1L-AS1, DPAGT1, DPCD, DPEP1, DPEP2, DPF1, DPF2, DPH1, DPH3, DPH5, DPH5-DT, DPH6, DPH6-DT, DPH7, DPM2, DPM3, DPP3, DPP4, DPP7, DPP8, DPP9, DPP9-AS1, DPY19L1, DPY19L2,
DPY19L2P1, DPY19L2P2, DPY19L2P4, DPY19L3, DPY19L3-DT, DPY19L4, DPY30, DPYD, DPYSL2, DPYSL3, DPYSL4, DPYSL5, DR1, DRAM1, DRAM2, DRAP1, DRAXIN, DRC1, DRC10, DRC11L, DRC2, DRC3, DRC4, DRC5, DRC7,
DRC9, DRD1, DRD2, DRD4, DRG1, DRG2, DROSHA, DSC3, DSCAML1, DSCC1, DSE, DSEL, DSG2, DSN1, DSP, DSP-AS1, DST, DSTN, DSTNP2, DSTYK, DTD1, DTD2, DTHD1, DTL, DTNA,
DTNB, DTNBP1, DTWD2, DTX1, DTX2, DTX3, DTX3L, DTX4, DUBR, DUS1L, DUS3L, DUS4L, DUSP1, DUSP10, DUSP11, DUSP14, DUSP15, DUSP16, DUSP18, DUSP22, DUSP26, DUSP28, DUSP3, DUSP4, DUSP5,
DUSP6, DUSP7, DUSP8, DUSP9, DUX4L17, DUX4L18, DUX4L32, DUX4L37, DVL1, DVL2, DVL3, DXO, DYM, DYNC1H1, DYNC1I1, DYNC1I2, DYNC1LI1, DYNC1LI2, DYNC1LI2-DT, DYNC2H1, DYNC2I1, DYNC2I2, DYNC2LI1, DYNLL1, DYNLL2-DT,
DYNLRB1, DYNLRB2, DYNLT1, DYNLT2, DYNLT2B, DYNLT3, DYNLT4, DYRK1A, DYRK1B, DYRK2, DYRK3, DYRK3-AS1, DYRK4, DYSF, DZANK1, DZIP1, DZIP1L, DZIP3, E2F1, E2F2, E2F3, E2F4, E2F5, E2F6, E2F7,
E2F8, E4F1, EAF1, EAF2, EAPP, EARS2, EBAG9, EBF1, EBF2, EBF3, EBF4, EBI3, EBLN3P, EBNA1BP2, EBP, EBPL, ECD, ECE1, ECE2, ECEL1, ECH1, ECHDC1, ECHDC2, ECHS1, ECI1,
ECI2, ECI2-DT, ECM1, ECPAS, ECSIT, ECT2, EDA, EDA2R, EDARADD, EDC3, EDC4, EDDM13, EDEM1, EDEM2, EDEM3, EDF1, EDIL3, EDIL3-DT, EDRF1, EDRF1-DT, EEA1, EED, EEF1A1, EEF1A2, EEF1AKMT2,
EEF1AKMT3, EEF1D, EEF1G, EEF2, EEF2K, EEF2KMT, EEFSEC, EEIG1, EEIG2, EEPD1, EFCAB11, EFCAB12, EFCAB13, EFCAB14, EFCAB3, EFCAB5, EFCAB6, EFCAB6-DT, EFCAB7, EFCAB8, EFCC1, EFEMP1, EFEMP2, EFHB, EFHC1,
EFHD1, EFHD2, EFL1, EFNA1, EFNA3, EFNA4, EFNA4-EFNA3, EFNA5, EFNB1, EFNB2, EFNB3, EFR3A, EFR3B, EFTUD2, EGFL8, EGFLAM, EGFR, EGLN2, EGLN3, EGR1, EGR2, EGR3, EHBP1, EHBP1L1, EHD1,
EHD2, EHD4, EHF, EHHADH, EHMT1, EHMT2, EID1, EIF1, EIF1AD, EIF1AX, EIF1B, EIF2A, EIF2AK2, EIF2AK3, EIF2AK3-DT, EIF2AK4, EIF2AP3, EIF2B1, EIF2B2, EIF2B3, EIF2B4, EIF2B5, EIF2D, EIF2S1, EIF2S2,
EIF2S3, EIF3A, EIF3B, EIF3D, EIF3F, EIF3G, EIF3H, EIF3I, EIF3J, EIF3J-DT, EIF3K, EIF3L, EIF3M, EIF4A1, EIF4A2, EIF4A3, EIF4B, EIF4E, EIF4E1B, EIF4E2, EIF4E3, EIF4EBP1, EIF4EBP2, EIF4ENIF1, EIF4G1,
EIF4G2, EIF4G3, EIF4H, EIF5, EIF5A, EIF5A2, EIF6, EIPR1, ELAC2, ELAPOR1, ELAPOR2, ELAVL1, ELAVL2, ELAVL3, ELF1, ELF2, ELF4, ELFN1, ELFN1-AS1, ELFN2, ELK1, ELK3, ELK4, ELL, ELL2,
ELL3, ELMO2, ELMO3, ELMOD1, ELMOD2, ELMOD3, ELN, ELOA, ELOA-AS1, ELOB, ELOC, ELOF1, ELOVL1, ELOVL2, ELOVL2-AS1, ELOVL3, ELOVL4, ELOVL5, ELOVL6, ELOVL7, ELP1, ELP2, ELP5, ELSPBP1, EMB,
EMBP1, EMC1, EMC1-AS1, EMC10, EMC2, EMC3, EMC4, EMC6, EMC7, EMC8, EMC9, EMD, EME1, EME2, EMG1, EMG1-1, EMID1, EMILIN1, EMILIN2, EML1, EML2, EML3, EML4, EML5, EML6,
EMP2, EMP3, EMX1, EMX2, EMX2OS, EN1, EN2, EN2-DT, ENAH, ENC1, ENDOD1, ENDOV, ENG, ENGASE, ENHO, ENKD1, ENKUR, ENO1, ENO1-AS1, ENO2, ENO3, ENOPH1, ENOX1, ENPEP, ENPP1,
ENPP2, ENPP3, ENPP4, ENPP5, ENSG00000004866, ENSG00000063587, ENSG00000064489, ENSG00000103200, ENSG00000105694, ENSG00000105793, ENSG00000105988, ENSG00000111671, ENSG00000111780, ENSG00000111850, ENSG00000112541, ENSG00000115239, ENSG00000116957, ENSG00000119812, ENSG00000120709, ENSG00000124224, ENSG00000124593, ENSG00000130703, ENSG00000131885, ENSG00000133808, ENSG00000133961,
ENSG00000137843, ENSG00000139323, ENSG00000140650, ENSG00000141858, ENSG00000141979, ENSG00000142539, ENSG00000144455, ENSG00000145391, ENSG00000145979, ENSG00000146521, ENSG00000149557, ENSG00000151067, ENSG00000151327, ENSG00000154874, ENSG00000156273, ENSG00000158169, ENSG00000158747, ENSG00000159216, ENSG00000159239, ENSG00000163156, ENSG00000163602, ENSG00000164053, ENSG00000164393, ENSG00000164616, ENSG00000165121,
ENSG00000166104, ENSG00000166272, ENSG00000166848, ENSG00000167774, ENSG00000167807, ENSG00000168852, ENSG00000169084, ENSG00000169093, ENSG00000170089, ENSG00000170919, ENSG00000171570, ENSG00000171714, ENSG00000174840, ENSG00000175170, ENSG00000176124, ENSG00000176700, ENSG00000176912, ENSG00000177337, ENSG00000177822, ENSG00000178636, ENSG00000178882, ENSG00000179141, ENSG00000180019, ENSG00000181135, ENSG00000181222,
ENSG00000181819, ENSG00000182057, ENSG00000182257, ENSG00000182351, ENSG00000182621, ENSG00000182912, ENSG00000183239, ENSG00000183674, ENSG00000184012, ENSG00000184220, ENSG00000184414, ENSG00000186184, ENSG00000186301, ENSG00000186369, ENSG00000186448, ENSG00000186854, ENSG00000187695, ENSG00000187988, ENSG00000188002, ENSG00000188185, ENSG00000188223, ENSG00000196096, ENSG00000196295, ENSG00000196301, ENSG00000196605,
ENSG00000196741, ENSG00000196826, ENSG00000196951, ENSG00000197099, ENSG00000197182, ENSG00000197912, ENSG00000197943, ENSG00000198106, ENSG00000198211, ENSG00000198454, ENSG00000198788, ENSG00000198948, ENSG00000200708, ENSG00000201628, ENSG00000203307, ENSG00000203321, ENSG00000203441, ENSG00000203497, ENSG00000203546, ENSG00000203706, ENSG00000203761, ENSG00000203804, ENSG00000204055, ENSG00000204060, ENSG00000204121,
ENSG00000204422, ENSG00000204685, ENSG00000204709, ENSG00000204860, ENSG00000205018, ENSG00000205534, ENSG00000205622, ENSG00000205971, ENSG00000206120, ENSG00000206168, ENSG00000206828, ENSG00000212127, ENSG00000213076, ENSG00000213160, ENSG00000213204, ENSG00000213210, ENSG00000213303, ENSG00000213536, ENSG00000213711, ENSG00000213724, ENSG00000213735, ENSG00000213888, ENSG00000213904, ENSG00000213981, ENSG00000213999,
ENSG00000214041, ENSG00000214077, ENSG00000214145, ENSG00000214161, ENSG00000214264, ENSG00000214289, ENSG00000214347, ENSG00000214433, ENSG00000214439, ENSG00000214546, ENSG00000214646, ENSG00000215023, ENSG00000215067, ENSG00000215154, ENSG00000215367, ENSG00000215381, ENSG00000215440, ENSG00000215447, ENSG00000215464, ENSG00000215838, ENSG00000215878, ENSG00000216560, ENSG00000217643, ENSG00000217746, ENSG00000217801,
ENSG00000217825, ENSG00000217862, ENSG00000218018, ENSG00000218048, ENSG00000218226, ENSG00000218586, ENSG00000219329, ENSG00000219608, ENSG00000219993, ENSG00000220378, ENSG00000220725, ENSG00000220804, ENSG00000221571, ENSG00000221990, ENSG00000223436, ENSG00000223457, ENSG00000223473, ENSG00000223475, ENSG00000223478, ENSG00000223485, ENSG00000223495, ENSG00000223508, ENSG00000223595, ENSG00000223635, ENSG00000223653,
ENSG00000223669, ENSG00000223725, ENSG00000223734, ENSG00000223745, ENSG00000223791, ENSG00000223799, ENSG00000223804, ENSG00000223813, ENSG00000223935, ENSG00000224003, ENSG00000224043, ENSG00000224063, ENSG00000224086, ENSG00000224093, ENSG00000224157, ENSG00000224260, ENSG00000224277, ENSG00000224307, ENSG00000224311, ENSG00000224318, ENSG00000224361, ENSG00000224367, ENSG00000224418, ENSG00000224431, ENSG00000224441,
ENSG00000224467, ENSG00000224486, ENSG00000224505, ENSG00000224535, ENSG00000224579, ENSG00000224614, ENSG00000224647, ENSG00000224671, ENSG00000224713, ENSG00000224786, ENSG00000224816, ENSG00000224834, ENSG00000224916, ENSG00000224963, ENSG00000224988, ENSG00000225014, ENSG00000225028, ENSG00000225138, ENSG00000225173, ENSG00000225194, ENSG00000225205, ENSG00000225264, ENSG00000225293, ENSG00000225302, ENSG00000225329,
ENSG00000225386, ENSG00000225398, ENSG00000225407, ENSG00000225413, ENSG00000225416, ENSG00000225422, ENSG00000225446, ENSG00000225463, ENSG00000225506, ENSG00000225511, ENSG00000225513, ENSG00000225675, ENSG00000225727, ENSG00000225745, ENSG00000225760, ENSG00000225762, ENSG00000225808, ENSG00000225850, ENSG00000225880, ENSG00000225914, ENSG00000225931, ENSG00000225938, ENSG00000225969, ENSG00000225975, ENSG00000225979,
ENSG00000225981, ENSG00000226057, ENSG00000226200, ENSG00000226212, ENSG00000226314, ENSG00000226355, ENSG00000226390, ENSG00000226419, ENSG00000226435, ENSG00000226510, ENSG00000226553, ENSG00000226558, ENSG00000226580, ENSG00000226756, ENSG00000226803, ENSG00000226819, ENSG00000226822, ENSG00000226853, ENSG00000226856, ENSG00000226864, ENSG00000226912, ENSG00000226944, ENSG00000226964, ENSG00000227036, ENSG00000227110,
ENSG00000227141, ENSG00000227175, ENSG00000227195, ENSG00000227203, ENSG00000227295, ENSG00000227398, ENSG00000227416, ENSG00000227432, ENSG00000227438, ENSG00000227492, ENSG00000227540, ENSG00000227543, ENSG00000227589, ENSG00000227671, ENSG00000227702, ENSG00000227711, ENSG00000227755, ENSG00000227799, ENSG00000227813, ENSG00000227864, ENSG00000227873, ENSG00000227946, ENSG00000227959, ENSG00000228015, ENSG00000228043,
ENSG00000228044, ENSG00000228065, ENSG00000228135, ENSG00000228144, ENSG00000228174, ENSG00000228175, ENSG00000228201, ENSG00000228242, ENSG00000228259, ENSG00000228265, ENSG00000228274, ENSG00000228288, ENSG00000228293, ENSG00000228323, ENSG00000228327, ENSG00000228350, ENSG00000228393, ENSG00000228432, ENSG00000228466, ENSG00000228481, ENSG00000228506, ENSG00000228624, ENSG00000228667, ENSG00000228685, ENSG00000228702,
ENSG00000228704, ENSG00000228721, ENSG00000228737, ENSG00000228782, ENSG00000228791, ENSG00000228801, ENSG00000228810, ENSG00000228816, ENSG00000228903, ENSG00000228918, ENSG00000228956, ENSG00000229167, ENSG00000229204, ENSG00000229256, ENSG00000229259, ENSG00000229291, ENSG00000229299, ENSG00000229334, ENSG00000229407, ENSG00000229539, ENSG00000229582, ENSG00000229585, ENSG00000229590, ENSG00000229666, ENSG00000229715,
ENSG00000229766, ENSG00000229836, ENSG00000229862, ENSG00000229931, ENSG00000229947, ENSG00000229989, ENSG00000230021, ENSG00000230026, ENSG00000230061, ENSG00000230084, ENSG00000230091, ENSG00000230138, ENSG00000230165, ENSG00000230183, ENSG00000230185, ENSG00000230212, ENSG00000230289, ENSG00000230385, ENSG00000230415, ENSG00000230492, ENSG00000230530, ENSG00000230558, ENSG00000230617, ENSG00000230641, ENSG00000230658,
ENSG00000230695, ENSG00000230710, ENSG00000230821, ENSG00000230834, ENSG00000230866, ENSG00000230910, ENSG00000230955, ENSG00000230992, ENSG00000231102, ENSG00000231160, ENSG00000231169, ENSG00000231170, ENSG00000231188, ENSG00000231265, ENSG00000231362, ENSG00000231441, ENSG00000231467, ENSG00000231566, ENSG00000231585, ENSG00000231764, ENSG00000231793, ENSG00000231799, ENSG00000231802, ENSG00000231827, ENSG00000231840,
ENSG00000231856, ENSG00000231881, ENSG00000231909, ENSG00000231916, ENSG00000231920, ENSG00000231933, ENSG00000232022, ENSG00000232027, ENSG00000232057, ENSG00000232065, ENSG00000232098, ENSG00000232104, ENSG00000232265, ENSG00000232298, ENSG00000232352, ENSG00000232354, ENSG00000232370, ENSG00000232412, ENSG00000232480, ENSG00000232504, ENSG00000232559, ENSG00000232608, ENSG00000232725, ENSG00000232756, ENSG00000232768,
ENSG00000232789, ENSG00000232874, ENSG00000232903, ENSG00000232912, ENSG00000233038, ENSG00000233058, ENSG00000233203, ENSG00000233225, ENSG00000233246, ENSG00000233255, ENSG00000233259, ENSG00000233396, ENSG00000233483, ENSG00000233491, ENSG00000233509, ENSG00000233547, ENSG00000233565, ENSG00000233639, ENSG00000233665, ENSG00000233708, ENSG00000233797, ENSG00000233806, ENSG00000233825, ENSG00000233858, ENSG00000233871,
ENSG00000233937, ENSG00000234062, ENSG00000234159, ENSG00000234174, ENSG00000234193, ENSG00000234200, ENSG00000234233, ENSG00000234261, ENSG00000234323, ENSG00000234336, ENSG00000234350, ENSG00000234353, ENSG00000234457, ENSG00000234494, ENSG00000234502, ENSG00000234509, ENSG00000234521, ENSG00000234644, ENSG00000234685, ENSG00000234688, ENSG00000234689, ENSG00000234695, ENSG00000234775, ENSG00000234789, ENSG00000234928,
ENSG00000235010, ENSG00000235013, ENSG00000235042, ENSG00000235044, ENSG00000235079, ENSG00000235151, ENSG00000235159, ENSG00000235189, ENSG00000235214, ENSG00000235280, ENSG00000235319, ENSG00000235333, ENSG00000235354, ENSG00000235408, ENSG00000235416, ENSG00000235424, ENSG00000235501, ENSG00000235785, ENSG00000235790, ENSG00000235813, ENSG00000235924, ENSG00000235944, ENSG00000235945, ENSG00000236008, ENSG00000236017,
ENSG00000236021, ENSG00000236056, ENSG00000236099, ENSG00000236153, ENSG00000236200, ENSG00000236269, ENSG00000236285, ENSG00000236437, ENSG00000236456, ENSG00000236514, ENSG00000236519, ENSG00000236617, ENSG00000236643, ENSG00000236658, ENSG00000236677, ENSG00000236711, ENSG00000236939, ENSG00000236942, ENSG00000237004, ENSG00000237026, ENSG00000237054, ENSG00000237073, ENSG00000237121, ENSG00000237126, ENSG00000237234,
ENSG00000237298, ENSG00000237373, ENSG00000237419, ENSG00000237436, ENSG00000237517, ENSG00000237555, ENSG00000237590, ENSG00000237601, ENSG00000237637, ENSG00000237663, ENSG00000237682, ENSG00000237728, ENSG00000237753, ENSG00000237854, ENSG00000237863, ENSG00000237945, ENSG00000237980, ENSG00000238042, ENSG00000238045, ENSG00000238058, ENSG00000238094, ENSG00000238123, ENSG00000238166, ENSG00000238266, ENSG00000238287,
ENSG00000238290, ENSG00000239332, ENSG00000239445, ENSG00000239500, ENSG00000239523, ENSG00000239552, ENSG00000239569, ENSG00000239809, ENSG00000239881, ENSG00000239899, ENSG00000239911, ENSG00000239969, ENSG00000239985, ENSG00000239995, ENSG00000240050, ENSG00000240063, ENSG00000240338, ENSG00000240429, ENSG00000240524, ENSG00000240759, ENSG00000240875, ENSG00000241621, ENSG00000241622, ENSG00000241690, ENSG00000241990,
ENSG00000242017, ENSG00000242073, ENSG00000242162, ENSG00000242242, ENSG00000242337, ENSG00000242640, ENSG00000242686, ENSG00000242756, ENSG00000242759, ENSG00000242797, ENSG00000243022, ENSG00000243024, ENSG00000243479, ENSG00000243501, ENSG00000243679, ENSG00000243766, ENSG00000243993, ENSG00000244036, ENSG00000244153, ENSG00000244255, ENSG00000244265, ENSG00000244300, ENSG00000244513, ENSG00000244541, ENSG00000244560,
ENSG00000244573, ENSG00000244619, ENSG00000244627, ENSG00000244649, ENSG00000244879, ENSG00000245059, ENSG00000245112, ENSG00000245156, ENSG00000245261, ENSG00000245281, ENSG00000245322, ENSG00000245468, ENSG00000245526, ENSG00000245552, ENSG00000245694, ENSG00000245750, ENSG00000245768, ENSG00000245904, ENSG00000245910, ENSG00000245958, ENSG00000246095, ENSG00000246100, ENSG00000246263, ENSG00000246283, ENSG00000246323,
ENSG00000246877, ENSG00000246889, ENSG00000246982, ENSG00000247199, ENSG00000247317, ENSG00000247699, ENSG00000247735, ENSG00000248015, ENSG00000248092, ENSG00000248101, ENSG00000248121, ENSG00000248127, ENSG00000248216, ENSG00000248222, ENSG00000248245, ENSG00000248249, ENSG00000248275, ENSG00000248278, ENSG00000248334, ENSG00000248503, ENSG00000248587, ENSG00000248846, ENSG00000248861, ENSG00000248916, ENSG00000248925,
ENSG00000248949, ENSG00000248996, ENSG00000249069, ENSG00000249085, ENSG00000249112, ENSG00000249116, ENSG00000249141, ENSG00000249237, ENSG00000249240, ENSG00000249249, ENSG00000249262, ENSG00000249293, ENSG00000249307, ENSG00000249319, ENSG00000249330, ENSG00000249406, ENSG00000249407, ENSG00000249421, ENSG00000249494, ENSG00000249515, ENSG00000249572, ENSG00000249599, ENSG00000249649, ENSG00000249650, ENSG00000249666,
ENSG00000249669, ENSG00000249673, ENSG00000249738, ENSG00000249740, ENSG00000249743, ENSG00000249846, ENSG00000249898, ENSG00000249967, ENSG00000249996, ENSG00000250061, ENSG00000250080, ENSG00000250159, ENSG00000250222, ENSG00000250244, ENSG00000250299, ENSG00000250309, ENSG00000250315, ENSG00000250339, ENSG00000250344, ENSG00000250385, ENSG00000250387, ENSG00000250432, ENSG00000250448, ENSG00000250519, ENSG00000250538,
ENSG00000250613, ENSG00000250622, ENSG00000250634, ENSG00000250644, ENSG00000250654, ENSG00000250684, ENSG00000250770, ENSG00000250900, ENSG00000250938, ENSG00000250971, ENSG00000250979, ENSG00000250986, ENSG00000251001, ENSG00000251015, ENSG00000251026, ENSG00000251111, ENSG00000251131, ENSG00000251151, ENSG00000251161, ENSG00000251279, ENSG00000251298, ENSG00000251301, ENSG00000251396, ENSG00000251405, ENSG00000251445
